Disease: DOORS syndrome
Species: Drosophila melanogaster
Database: Alliance of Genome Resources disease annotations
Description: A syndrome characterized by sensorineural deafness, onychodystrophy, osteodystrophy, seizures, and intellectual disability that has material basis in homozygous or compound heterozygous mutation in the TBC1D24 gene on chromosome 16p13.3.
Identifier: DOID:0111627
Synonyms: autosomal recessive deafness-onychodystrophy syndrome; brachydactyly due to absence of distal phalanges; deafness, onychodystrophy, osteodystrophy, and mental retardation syndrome; deafness, onychodystrophy, osteodystrophy, impaired intellectual development, and seizures syndrome; deafness-onychodystrophy-osteodystrophy-intellectual disability-seizures syndrome; deafness-onychodystrophy-osteodystrophy-intellectual disability syndrome
Parent terms: is a autosomal recessive disease; is a sensorineural hearing loss; is a intellectual disability; is a syndrome; is a Malformed Nails; is a Congenital Hand Deformities; is a Craniofacial Abnormalities
Evidence codes: IEA electronic annotation

Associated genes (1):
- sky (skywalker): implicated, CEA (sky<1>|sky<2>|PBac{UAS-sky.R79C.GFP}unspecified) PMID:27669036; CEA (sky<1>|sky<2>|PBac{UAS-sky.3Glu.GFP}unspecified) PMID:27669036 | implicated via orthology, IEA based on TBC1D24 (Hsa)
